regulation of SNARE complex assembly
Homo sapiens, Gene Ontology annotations

Any process that modulates the frequency, rate or extent of assembly of the SNARE complex. The SNARE complex is a protein complex involved in membrane fusion; a stable ternary complex consisting of a four-helix bundle, usually formed from one R-SNARE and three Q-SNAREs with an ionic layer sandwiched between hydrophobic layers.

Identifier: GO:0035542
Parent terms: is a regulation of protein-containing complex assembly
Regulates: regulates SNARE complex assembly
Child terms with annotated genes: positive regulation of SNARE complex assembly (1); negative regulation of SNARE complex assembly (2)
Aspect: biological process
Evidence codes: IEA electronic annotation; IMP mutant phenotype; ISS sequence or structural similarity; NAS non-traceable author statement; TAS traceable author statement

Genes annotated directly (12):
- TGFBRAP1 (transforming growth factor beta receptor associated protein 1): involved in, NAS PMID:31092635
- VPS18 (VPS18 core subunit of CORVET and HOPS complexes): involved in, NAS PMID:24554770; NAS PMID:31092635
- STXBP1 (syntaxin binding protein 1): involved in, TAS PMID:15217342
- VPS11 (VPS11 core subunit of CORVET and HOPS complexes): involved in, NAS PMID:24554770; NAS PMID:31092635
- VPS33A (VPS33A core subunit of CORVET and HOPS complexes): involved in, NAS PMID:24554770; NAS PMID:31092635
- VPS8 (VPS8 subunit of CORVET complex): involved in, NAS PMID:31092635
- STXBP6 (syntaxin binding protein 6): involved in, IEA
- VPS16 (VPS16 core subunit of CORVET and HOPS complexes): involved in, NAS PMID:24554770; NAS PMID:31092635
- SEPTIN8 (septin 8): involved in, ISS
- VPS39 (VPS39 subunit of HOPS complex): involved in, NAS PMID:24554770
- VPS41 (VPS41 subunit of HOPS complex): involved in, NAS PMID:24554770
- LRRK2 (leucine rich repeat kinase 2): involved in, IMP (has input UniProtKB:P60879; has input UniProtKB:Q9Z266; occurs in brain) PMID:23949442

Complexes and other annotated entities (2):
- CORVET tethering complex: involved in, NAS PMID:31092635
- HOPS tethering complex: involved in, NAS PMID:24554770

Further genes annotated to more specific terms (3):
- PRRT2 (proline rich transmembrane protein 2)
- ANKRD27 (ankyrin repeat domain 27)
- SNCA (synuclein alpha)
